Organism: Macaca mulatta
Source: Gene Ontology annotations
Aspect: cellular component
Evidence codes: IEA electronic annotation

Genes annotated directly (2):
- TAF6L (TATA-box binding protein associated factor 6 like): part of, IEA
- TAF6 (TATA-box binding protein associated factor 6): part of, IEA

GO term: SLIK (SAGA-like) complex
A SAGA-type histone acetyltransferase complex that contains a smaller form of Spt7 (lacking the SPT8 binding region) than the fungal SAGA complex, and consequently lacks Spt8. The complex is involved in the yeast retrograde response pathway, which is important for gene expression changes during mitochondrial dysfunction.
Identifier: GO:0046695
Synonyms: SAGA (alt) complex; SALSA complex; SLIK/SALSA complex
Parent terms: is a SAGA-type complex
